Organism: Homo sapiens
Source: Gene Ontology annotations
Aspect: cellular component
Evidence codes: IDA direct assay; IEA electronic annotation; ISS sequence or structural similarity; TAS traceable author statement

Genes annotated directly (28):
- LTBP2 (latent transforming growth factor beta binding protein 2): is active in, TAS PMID:23962539 | located in, TAS PMID:16893474; IEA
- FBLN5 (fibulin 5): colocalizes with, ISS; IEA | is active in, TAS PMID:23962539
- LOXL4 (lysyl oxidase like 4): located in, TAS PMID:23962539; IEA
- EMILIN2 (elastin microfibril interfacer 2): located in, TAS PMID:16893474; IEA
- FBLN7 (fibulin 7): is active in, TAS PMID:23962539
- ADAMTSL3 (ADAMTS like 3): located in, TAS PMID:23962539
- LOX (lysyl oxidase): located in, TAS PMID:16893474; IEA
- EFEMP2 (EGF-like fibulin extracellular matrix protein 2): located in, TAS PMID:23962539; IDA PMID:27339457; ISS; IEA
- LTBP4 (latent transforming growth factor beta binding protein 4): is active in, TAS PMID:23962539 | located in, IEA
- BGN (biglycan): located in, TAS PMID:16893474
- COL8A1 (collagen type VIII alpha 1 chain): located in, TAS PMID:16893474
- LOXL2 (lysyl oxidase like 2): located in, TAS PMID:23962539; IEA
- FBLN1 (fibulin 1): located in, TAS PMID:23962539; IDA (part of zone of skin; part of saphenous vein; part of lung connective tissue) PMID:7534784
- EFEMP1 (EGF-like fibulin extracellular matrix protein 1): located in, TAS PMID:23962539; IEA
- ELN (elastin): is active in, TAS PMID:23962539 | located in, IDA (part of skin of body) PMID:10424889; IDA (part of zone of skin) PMID:7534784; IEA
- LOXL3 (lysyl oxidase like 3): located in, TAS PMID:16893474; TAS PMID:23962539; IEA
- EMILIN1 (elastin microfibril interfacer 1): located in, TAS PMID:16893474; IEA
- THSD4 (thrombospondin type 1 domain containing 4): located in, TAS PMID:23962539; IEA
- COL18A1 (collagen type XVIII alpha 1 chain): located in, TAS PMID:23962539; IEA
- LTBP3 (latent transforming growth factor beta binding protein 3): is active in, TAS PMID:23962539 | located in, TAS PMID:16893474; IEA
- LTBP1 (latent transforming growth factor beta binding protein 1): is active in, TAS PMID:23962539 | located in, IEA
- LOXL1 (lysyl oxidase like 1): located in, TAS PMID:16893474; IEA
- FBLN2 (fibulin 2): located in, TAS PMID:16893474; TAS PMID:23962539; IEA
- ADAMTSL4 (ADAMTS like 4): located in, TAS PMID:23962539; IEA
- ADAMTSL5 (ADAMTS like 5): located in, TAS PMID:23962539
- COL8A2 (collagen type VIII alpha 2 chain): located in, TAS PMID:16893474
- TGFBI (transforming growth factor beta induced): is active in, TAS PMID:23962539 | located in, TAS PMID:16893474; IEA
- DCN (decorin): located in, TAS PMID:16893474

Further genes annotated to more specific terms (17):
MFAP3, EMILIN3, COL16A1, MMRN2, COL6A3, MFAP5, MMRN1, FBN2, VTN, VCAN, MFAP2, COL6A2, COL6A1, MFAP1, MFAP4, FBN1, HSPG2

GO term: elastic fiber
An supramolecular fiber that consists of an insoluble core of polymerized tropoelastin monomers and a surrounding mantle of microfibrils. Elastic fibers provide elasticity and recoiling to tissues and organs, and maintain structural integrity against mechanical strain.
Identifier: GO:0071953
Synonyms: elastic fibre; elastin fiber
Parent terms: is a supramolecular fiber; part of non-collagenous component of interstitial matrix
Child terms with annotated genes: microfibril (18); EMILIN complex (3); multimerin complex (2)
